esophageal epithelium hyperplasia
Mus musculus, Mouse Genome Informatics, Mammalian Phenotype annotations of single-gene genotypes

increase in the number of normal cells in normal arrangement in the esophageal epithelium, typically resulting in increased size

Identifier: MP:0000466
Synonyms: hyperplasia of the esophageal epithelium; hyperplasia of the oesophageal epithelium; hyperplastic esophageal epithelium; oesophageal epithelium hyperplasia
Parent terms: is a abnormal esophageal epithelium morphology

Genes whose perturbation gives this phenotype (5):
- Atp2a2 (ATPase, Ca++ transporting, cardiac muscle, slow twitch 2): Atp2a2<tm1Ges>/Atp2a2<+> PMID:11389134
- Krt15 (keratin 15): Krt15<tm1(KOMP)Vlcg>/Krt15<tm1(KOMP)Vlcg> PMID:28481227
- Krt4 (keratin 4): Krt4<tm1Rak>/Krt4<tm1Rak> PMID:9727004
- Rab25 (RAB25, member RAS oncogene family): Rab25<tm1Jrgo>/Rab25<tm1Jrgo> PMID:20197623
- Slc9a3 (solute carrier family 9 (sodium/hydrogen exchanger), member 3): Slc9a3<tm1Ges>/Slc9a3<tm1Ges> PMID:9662405
